# L-741,626

Organism: Homo sapiens
Source: DGIdb

Targets (11):
- CYP1A2 (cytochrome P450 family 1 subfamily A member 2): DTC
- CYP2D6 (cytochrome P450 family 2 subfamily D member 6 (gene/pseudogene)): DTC
- CYP3A4 (cytochrome P450 family 3 subfamily A member 4): DTC
- DRD1 (dopamine receptor D1): DTC
- DRD2 (dopamine receptor D2): inhibitor; GuideToPharmacology
- HTR2A (5-hydroxytryptamine receptor 2A): inhibitor; GuideToPharmacology
- HTR2B (5-hydroxytryptamine receptor 2B): inhibitor; GuideToPharmacology
- IDH1 (isocitrate dehydrogenase (NADP(+)) 1): DTC
- KCNH2 (potassium voltage-gated channel subfamily H member 2): DTC
- MTOR (mechanistic target of rapamycin kinase): DTC
- THPO (thrombopoietin): DTC
